# response to luteinizing hormone

Organism: Rattus norvegicus
Source: Gene Ontology annotations
Aspect: biological process
Evidence codes: IDA direct assay; IEA electronic annotation; IEP expression pattern; ISO sequence orthology

Any process that results in a change in state or activity of a cell or an organism (in terms of movement, secretion, enzyme production, gene expression, etc.) as a result of a luteinizing hormone stimulus.

Genes annotated directly (5):
- Lhcgr (luteinizing hormone/choriogonadotropin receptor): involved in, IDA (has target start location ovary) PMID:9553128
- Npr2 (natriuretic peptide receptor 2): involved in, ISO
- Scp2 (sterol carrier protein 2): involved in, IEP PMID:2249635
- Pcsk5 (proprotein convertase subtilisin/kexin type 5): involved in, IEP PMID:18502031
- Tgfbr3 (transforming growth factor beta receptor 3): involved in, IEA; ISO

Further genes annotated to more specific terms (9):
- Plat (plasminogen activator, tissue type)
- Cyp1b1 (cytochrome P450, family 1, subfamily b, polypeptide 1)
- Top1 (DNA topoisomerase I)
- Ednra (endothelin receptor type A)
- Star (steroidogenic acute regulatory protein)
- Edn1 (endothelin 1)
- Pgr (progesterone receptor)
- Ccna2 (cyclin A2)
- Hsd3b1 (hydroxy-delta-5-steroid dehydrogenase, 3 beta- and steroid delta-isomerase 1)

Identifier: GO:0034699
Synonyms: response to luteinizing hormone stimulus
Parent terms: is a response to gonadotropin; is a response to peptide hormone
Child terms with annotated genes: cellular response to luteinizing hormone stimulus (10)
